# 1-alpha,25-dihydroxyvitamin D3 24-hydroxylase activity (GO:0030342)

Organism: Homo sapiens
Source: miEAA, GO Annotations indirect mature

microRNAs (15):
- hsa-miR-125b-5p
- hsa-miR-192-5p
- hsa-miR-215-5p
- hsa-miR-218-5p
- hsa-miR-26b-5p
- hsa-miR-3977
- hsa-miR-4643
- hsa-miR-4666b
- hsa-miR-5008-3p
- hsa-miR-636
- hsa-miR-654-3p
- hsa-miR-6737-3p
- hsa-miR-6889-3p
- hsa-miR-7157-3p
- hsa-miR-8485
